# meiotic telomere clustering

Organism: Canis lupus familiaris
Source: Gene Ontology annotations
Aspect: biological process
Evidence codes: IEA electronic annotation

The cell cycle process in which the dynamic reorganization of telomeres occurs in early meiotic prophase, during which meiotic chromosome ends are gathered in a bouquet arrangement at the inner surface of the nuclear envelope proximal to the spindle pole body. This plays an important role in progression through meiosis and precedes synapsis.

Genes annotated directly (2):
- TERB1 (telomere repeat binding bouquet formation protein 1): involved in, IEA
- TERB2 (telomere repeat binding bouquet formation protein 2): involved in, IEA

Further genes annotated to more specific terms (2):
FBXO47, SUN1

Identifier: GO:0045141
Parent terms: is a telomere localization; is a chromosome organization involved in meiotic cell cycle; is a chromosome localization to nuclear envelope involved in homologous chromosome segregation
Child terms with annotated genes: meiotic telomere tethering at nuclear periphery (4)
